ASB13 (Homo sapiens): relations recorded in curated interaction databases

ASB13 interacts with AMBRA1 (BioGRID) [PMID 30166453]; ASB9 (IntAct/BioGRID) [PMID 32296183]; ATN1 (IntAct) [PMID 32814053]; ATXN1 (IntAct) [PMID 32814053]; CCT8 (BioGRID) [PMID 24337577]; CUL3 (BioGRID) [PMID 35563538]; CUL5 (IntAct/BioGRID) [PMID 21145461, 24337577, 28514442, 31253590, 33961781]; DMWD (IntAct) [PMID 32814053]; DNM1 (IntAct/BioGRID) [PMID 16169070]; DUSP23 (IntAct/BioGRID) [PMID 21900206]; ELOB (BioGRID) [PMID 24337577, 31253590]; ELOC (BioGRID) [PMID 24337577]; F13A1 (IntAct) [PMID 32814053]; HAPLN2 (IntAct/BioGRID) [PMID 32296183]; HIF1AN (IntAct/BioGRID) [PMID 16189514, 26972000, 33961781]; KLF11 (IntAct) [PMID 32814053]; KLK6 (IntAct) [PMID 32814053]; KRTAP11-1 (IntAct/BioGRID) [PMID 32296183]; KRTAP15-1 (IntAct/BioGRID) [PMID 32296183]; MARK3 (IntAct/BioGRID) [PMID 16169070]; MOV10 (BioGRID) [PMID 22658674]; MSRB3 (IntAct/BioGRID) [PMID 32296183]; NPRL3 (BioGRID) [PMID 33961781]; NUDT3 (IntAct/BioGRID) [PMID 16169070, 21900206]; NXF1 (BioGRID) [PMID 22658674].
ASB13 interacts with OXER1 (IntAct/BioGRID) [PMID 32296183]; PANK2 (IntAct) [PMID 32814053]; POGZ (IntAct) [PMID 32296183]; POLR3A (BioGRID) [PMID 24337577]; POU6F2 (IntAct/BioGRID) [PMID 32296183]; PRKN (IntAct) [PMID 32814053]; RIGI (BioGRID) [PMID 32513696]; RNF11 (IntAct) [PMID 32814053]; RNF7 (BioGRID) [PMID 24337577, 33961781]; SNCA (IntAct) [PMID 32814053]; SPRED1 (IntAct) [PMID 32814053]; SSBP1 (BioGRID) [PMID 24337577]; TARDBP (IntAct) [PMID 32814053]; TRIM25 (BioGRID) [PMID 29117863]; TRIP13 (IntAct/BioGRID) [PMID 16189514, 32296183]; TTF2 (BioGRID) [PMID 33961781]; UBAP2 (IntAct/BioGRID) [PMID 32296183]; VAC14 (IntAct/BioGRID) [PMID 25416956, 29892012, 32296183]; VHL (IntAct) [PMID 32814053]; ZMIZ2 (IntAct/BioGRID) [PMID 25416956]; ZNF581 (IntAct/BioGRID) [PMID 32296183].